Transcription factor: AT5G66940 (part 2 of 6)
Species: Arabidopsis thaliana
Database: AGRIS AtRegNet

DAP-seq targets, PMID 27203113, continued:
AT1G64730, AT1G64760, AT1G64830, AT1G64850, AT1G64870, AT1G64880, AT1G64890, AT1G64910, AT1G64920, AT1G65010, AT1G65032, AT1G65050, AT1G65150, AT1G65220, AT1G65240, AT1G65295, AT1G65342, AT1G65352, AT1G65481, AT1G65490, AT1G65510, AT1G65541, AT1G65570, AT1G65690, AT1G65710,
AT1G65720, AT1G65750, AT1G65760, AT1G65780, AT1G65810, AT1G65850, AT1G65875, AT1G65920, AT1G65940, AT1G66020, AT1G66060, AT1G66070, AT1G66080, AT1G66090, AT1G66100, AT1G66130, AT1G66173, AT1G66180, AT1G66210, AT1G66235, AT1G66245, AT1G66250, AT1G66290, AT1G66345, AT1G66360,
AT1G66450, AT1G66460, AT1G66480, AT1G66490, AT1G66510, AT1G66610, AT1G66620, AT1G66650, AT1G66720, AT1G66760, AT1G66855, AT1G66860, AT1G66870, AT1G66880, AT1G66890, AT1G66900, AT1G67000, AT1G67050, AT1G67060, AT1G67105, AT1G67120, AT1G67130, AT1G67148, AT1G67150, AT1G67160,
AT1G67190, AT1G67200, AT1G67240, AT1G67250, AT1G67270, AT1G67310, AT1G67325, AT1G67328, AT1G67340, AT1G67350, AT1G67365, AT1G67420, AT1G67480, AT1G67510, AT1G67530, AT1G67645, AT1G67650, AT1G67700, AT1G67720, AT1G67792, AT1G67800, AT1G67820, AT1G67850, AT1G67865, AT1G67870,
AT1G67900, AT1G67910, AT1G68040, AT1G68080, AT1G68140, AT1G68160, AT1G68220, AT1G68230, AT1G68238, AT1G68240, AT1G68250, AT1G68270, AT1G68330, AT1G68340, AT1G68350, AT1G68360, AT1G68380, AT1G68390, AT1G68400, AT1G68410, AT1G68430, AT1G68470, AT1G68490, AT1G68500, AT1G68526,
AT1G68552, AT1G68568, AT1G68570, AT1G68630, AT1G68700, AT1G68710, AT1G68735, AT1G68780, AT1G68810, AT1G68820, AT1G68850, AT1G68905, AT1G68920, AT1G68950, AT1G68970, AT1G69030, AT1G69100, AT1G69110, AT1G69140, AT1G69160, AT1G69170, AT1G69190, AT1G69250, AT1G69252, AT1G69280,
AT1G69300, AT1G69350, AT1G69360, AT1G69420, AT1G69430, AT1G69460, AT1G69470, AT1G69480, AT1G69526, AT1G69570, AT1G69572, AT1G69580, AT1G69587, AT1G69610, AT1G69660, AT1G69680, AT1G69760, AT1G69790, AT1G69818, AT1G69825, AT1G69860, AT1G69900, AT1G69910, AT1G69950, AT1G69990,
AT1G70000, AT1G70010, AT1G70020, AT1G70030, AT1G70040, AT1G70080, AT1G70100, AT1G70110, AT1G70120, AT1G70130, AT1G70150, AT1G70200, AT1G70220, AT1G70250, AT1G70280, AT1G70360, AT1G70380, AT1G70390, AT1G70400, AT1G70420, AT1G70470, AT1G70480, AT1G70505, AT1G70518, AT1G70550,
AT1G70581, AT1G70630, AT1G70640, AT1G70740, AT1G70750, AT1G70770, AT1G70780, AT1G70782, AT1G70790, AT1G70810, AT1G70900, AT1G70944, AT1G70949, AT1G70960, AT1G70970, AT1G70990, AT1G71000, AT1G71020, AT1G71070, AT1G71110, AT1G71140, AT1G71240, AT1G71300, AT1G71360, AT1G71410,
AT1G71420, AT1G71480, AT1G71528, AT1G71680, AT1G71690, AT1G71691, AT1G71695, AT1G71700, AT1G71710, AT1G71760, AT1G71810, AT1G71828, AT1G71866, AT1G71870, AT1G71900, AT1G72010, AT1G72060, AT1G72070, AT1G72120, AT1G72140, AT1G72141, AT1G72180, AT1G72190, AT1G72200, AT1G72210,
AT1G72220, AT1G72240, AT1G72250, AT1G72270, AT1G72340, AT1G72416, AT1G72420, AT1G72490, AT1G72500, AT1G72510, AT1G72540, AT1G72570, AT1G72580, AT1G72600, AT1G72690, AT1G72700, AT1G72720, AT1G72790, AT1G72800, AT1G72810, AT1G72820, AT1G72870, AT1G72880, AT1G72890, AT1G72960,
AT1G73020, AT1G73066, AT1G73110, AT1G73130, AT1G73180, AT1G73200, AT1G73210, AT1G73380, AT1G73390, AT1G73430, AT1G73440, AT1G73460, AT1G73490, AT1G73530, AT1G73580, AT1G73600, AT1G73620, AT1G73630, AT1G73660, AT1G73770, AT1G73780, AT1G73820, AT1G73850, AT1G73890, AT1G73950,
AT1G74010, AT1G74130, AT1G74140, AT1G74150, AT1G74205, AT1G74300, AT1G74320, AT1G74410, AT1G74440, AT1G74458, AT1G74510, AT1G74630, AT1G74680, AT1G74730, AT1G74750, AT1G74790, AT1G74800, AT1G74840, AT1G74860, AT1G74875, AT1G74940, AT1G75000, AT1G75050, AT1G75060, AT1G75090,
AT1G75180, AT1G75200, AT1G75230, AT1G75260, AT1G75295, AT1G75370, AT1G75388, AT1G75394, AT1G75400, AT1G75460, AT1G75480, AT1G75490, AT1G75510, AT1G75530, AT1G75570, AT1G75580, AT1G75600, AT1G75610, AT1G75620, AT1G75710, AT1G75730, AT1G75760, AT1G75770, AT1G75800, AT1G75810,
AT1G75860, AT1G75880, AT1G75890, AT1G75891, AT1G75900, AT1G75920, AT1G75970, AT1G75980, AT1G76010, AT1G76070, AT1G76110, AT1G76140, AT1G76170, AT1G76190, AT1G76240, AT1G76250, AT1G76270, AT1G76280, AT1G76290, AT1G76350, AT1G76360, AT1G76380, AT1G76400, AT1G76405, AT1G76440,
AT1G76460, AT1G76580, AT1G76590, AT1G76600, AT1G76610, AT1G76620, AT1G76660, AT1G76700, AT1G76728, AT1G76770, AT1G76800, AT1G76820, AT1G76830, AT1G76870, AT1G76880, AT1G76892, AT1G76910, AT1G76940, AT1G76954, AT1G76994, AT1G77020, AT1G77040, AT1G77060, AT1G77090, AT1G77100,
AT1G77145, AT1G77150, AT1G77160, AT1G77280, AT1G77290, AT1G77310, AT1G77405, AT1G77460, AT1G77480, AT1G77500, AT1G77525, AT1G77540, AT1G77570, AT1G77580, AT1G77600, AT1G77610, AT1G77640, AT1G77655, AT1G77660, AT1G77670, AT1G77680, AT1G77682, AT1G77746, AT1G77750, AT1G77765,
AT1G77780, AT1G77800, AT1G77810, AT1G77830, AT1G77840, AT1G77855, AT1G77885, AT1G77890, AT1G77910, AT1G77930, AT1G77992, AT1G78060, AT1G78095, AT1G78110, AT1G78140, AT1G78170, AT1G78180, AT1G78200, AT1G78250, AT1G78265, AT1G78280, AT1G78450, AT1G78480, AT1G78500, AT1G78520,
AT1G78720, AT1G78730, AT1G78810, AT1G78820, AT1G78850, AT1G78860, AT1G78865, AT1G78880, AT1G78882, AT1G78890, AT1G78895, AT1G78922, AT1G78940, AT1G79020, AT1G79030, AT1G79060, AT1G79070, AT1G79120, AT1G79130, AT1G79150, AT1G79190, AT1G79240, AT1G79420, AT1G79470, AT1G79480,
AT1G79510, AT1G79520, AT1G79570, AT1G79620, AT1G79630, AT1G79640, AT1G79720, AT1G79780, AT1G79870, AT1G79980, AT1G80000, AT1G80020, AT1G80030, AT1G80060, AT1G80120, AT1G80130, AT1G80170, AT1G80200, AT1G80220, AT1G80230, AT1G80360, AT1G80400, AT1G80430, AT1G80450, AT1G80510,
AT1G80520, AT1G80540, AT1G80610, AT1G80620, AT1G80640, AT1G80690, AT1G80745, AT1G80810, AT1G80831, AT1G80870, AT1G80940, AT2G01023, AT2G01060, AT2G01080, AT2G01130, AT2G01210, AT2G01220, AT2G01275, AT2G01372, AT2G01410, AT2G01422, AT2G01460, AT2G01560, AT2G01580, AT2G01630,
AT2G01680, AT2G01710, AT2G01755, AT2G01790, AT2G01800, AT2G01810, AT2G01818, AT2G01840, AT2G01900, AT2G01913, AT2G01970, AT2G01990, AT2G02050, AT2G02060, AT2G02061, AT2G02103, AT2G02170, AT2G02190, AT2G02205, AT2G02210, AT2G02400, AT2G02410, AT2G02430, AT2G02440, AT2G02490,
AT2G02498, AT2G02515, AT2G02520, AT2G02600, AT2G02610, AT2G02620, AT2G02630, AT2G02640, AT2G02650, AT2G02700, AT2G02720, AT2G02795, AT2G02830, AT2G02835, AT2G02870, AT2G02880, AT2G02900, AT2G02910, AT2G03000, AT2G03010, AT2G03080, AT2G03100, AT2G03110, AT2G03180, AT2G03240,
AT2G03250, AT2G03260, AT2G03280, AT2G03291, AT2G03300, AT2G03350, AT2G03370, AT2G03410, AT2G03420, AT2G03470, AT2G03490, AT2G03500, AT2G03505, AT2G03540, AT2G03560, AT2G03570, AT2G03580, AT2G03610, AT2G03630, AT2G03640, AT2G03650, AT2G03700, AT2G03740, AT2G03750, AT2G03770,
AT2G03790, AT2G03810, AT2G03822, AT2G03850, AT2G03930, AT2G03931, AT2G03932, AT2G03933, AT2G03934, AT2G03935, AT2G03936, AT2G03937, AT2G03955, AT2G03958, AT2G03960, AT2G03970, AT2G03972, AT2G03990, AT2G04010, AT2G04020, AT2G04034, AT2G04036, AT2G04037, AT2G04047, AT2G04050,
AT2G04060, AT2G04070, AT2G04090, AT2G04100, AT2G04110, AT2G04115, AT2G04150, AT2G04170, AT2G04200, AT2G04210, AT2G04220, AT2G04250, AT2G04280, AT2G04290, AT2G04305, AT2G04340, AT2G04360, AT2G04370, AT2G04460, AT2G04470, AT2G04480, AT2G04500, AT2G04510, AT2G04515, AT2G04540,
AT2G04580, AT2G04650, AT2G04675, AT2G04700, AT2G04710, AT2G04740, AT2G04750, AT2G04760, AT2G04770, AT2G04795, AT2G04820, AT2G04865, AT2G04870, AT2G04925, AT2G05010, AT2G05020, AT2G05025, AT2G05030, AT2G05050, AT2G05150, AT2G05200, AT2G05230, AT2G05240, AT2G05260, AT2G05270,
AT2G05294, AT2G05300, AT2G05320, AT2G05330, AT2G05340, AT2G05360, AT2G05370, AT2G05400, AT2G05420, AT2G05435, AT2G05441, AT2G05518, AT2G05530, AT2G05540, AT2G05550, AT2G05560, AT2G05570, AT2G05580, AT2G05590, AT2G05600, AT2G05632, AT2G05640, AT2G05645, AT2G05647, AT2G05670,
AT2G05750, AT2G05760, AT2G05765, AT2G05786, AT2G05810, AT2G05812, AT2G05820, AT2G05830, AT2G05845, AT2G05890, AT2G05910, AT2G05914, AT2G05920, AT2G05930, AT2G05935, AT2G05950, AT2G05985, AT2G06002, AT2G06020, AT2G06040, AT2G06080, AT2G06090, AT2G06095, AT2G06140, AT2G06165,
AT2G06180, AT2G06230, AT2G06240, AT2G06280, AT2G06285, AT2G06390, AT2G06400, AT2G06410, AT2G06420, AT2G06450, AT2G06500, AT2G06560, AT2G06562, AT2G06580, AT2G06750, AT2G06760, AT2G06770, AT2G06822, AT2G06845, AT2G06875, AT2G06880, AT2G06930, AT2G06980, AT2G06985, AT2G07030,
AT2G07042, AT2G07070, AT2G07090, AT2G07150, AT2G07155, AT2G07160, AT2G07170, AT2G07190, AT2G07210, AT2G07215, AT2G07270, AT2G07300, AT2G07310, AT2G07360, AT2G07362, AT2G07420, AT2G07470, AT2G07500, AT2G07505, AT2G07510, AT2G07520, AT2G07521, AT2G07530, AT2G07550, AT2G07580,
AT2G07600, AT2G07716, AT2G07742, AT2G07780, AT2G07790, AT2G07791, AT2G07811, AT2G09890, AT2G09900, AT2G09956, AT2G09960, AT2G10020, AT2G10120, AT2G10150, AT2G10160, AT2G10226, AT2G10253, AT2G10260, AT2G10265, AT2G10300, AT2G10405, AT2G10420, AT2G10430, AT2G10450, AT2G10520,
AT2G10530, AT2G10537, AT2G10550, AT2G10555, AT2G10590, AT2G10605, AT2G10608, AT2G10614, AT2G10620, AT2G10735, AT2G10760, AT2G10802, AT2G10820, AT2G10830, AT2G10850, AT2G10931, AT2G10940, AT2G10960, AT2G10965, AT2G10970, AT2G10975, AT2G10980, AT2G10990, AT2G11005, AT2G11010,
AT2G11020, AT2G11030, AT2G11040, AT2G11135, AT2G11150, AT2G11165, AT2G11200, AT2G11220, AT2G11235, AT2G11240, AT2G11320, AT2G11330, AT2G11345, AT2G11350, AT2G11410, AT2G11440, AT2G11450, AT2G11462, AT2G11522, AT2G11600, AT2G11610, AT2G11620, AT2G11820, AT2G11870, AT2G11880,
AT2G11910, AT2G12060, AT2G12083, AT2G12320, AT2G12325, AT2G12330, AT2G12385, AT2G12390, AT2G12400, AT2G12408, AT2G12410, AT2G12450, AT2G12461, AT2G12500, AT2G12505, AT2G12520, AT2G12540, AT2G12557, AT2G12610, AT2G12640, AT2G12646, AT2G12660, AT2G12760, AT2G12770, AT2G12780,
AT2G12910, AT2G13000, AT2G13110, AT2G13115, AT2G13116, AT2G13128, AT2G13143, AT2G13146, AT2G13150, AT2G13170, AT2G13175, AT2G13190, AT2G13280, AT2G13295, AT2G13300, AT2G13335, AT2G13350, AT2G13363, AT2G13380, AT2G13410, AT2G13420, AT2G13431, AT2G13450, AT2G13460, AT2G13463,
AT2G13469, AT2G13470, AT2G13520, AT2G13547, AT2G13580, AT2G13590, AT2G13660, AT2G13665, AT2G13690, AT2G13706, AT2G13720, AT2G13730, AT2G13750, AT2G13760, AT2G13830, AT2G13840, AT2G13851, AT2G13895, AT2G13900, AT2G13975, AT2G13990, AT2G14045, AT2G14060, AT2G14070, AT2G14090,
AT2G14110, AT2G14160, AT2G14180, AT2G14190, AT2G14200, AT2G14206, AT2G14270, AT2G14280, AT2G14290, AT2G14370, AT2G14400, AT2G14420, AT2G14440, AT2G14450, AT2G14500, AT2G14510, AT2G14520, AT2G14600, AT2G14605, AT2G14630, AT2G14660, AT2G14690, AT2G14692, AT2G14700, AT2G14730,
AT2G14760, AT2G14770, AT2G14790, AT2G14793, AT2G14810, AT2G14830, AT2G14840, AT2G14843, AT2G14860, AT2G14880, AT2G14900, AT2G14910, AT2G14950, AT2G15010, AT2G15020, AT2G15025, AT2G15045, AT2G15100, AT2G15150, AT2G15160, AT2G15170, AT2G15240, AT2G15250, AT2G15270, AT2G15318,
AT2G15320, AT2G15325, AT2G15330, AT2G15340, AT2G15345, AT2G15360, AT2G15410, AT2G15420, AT2G15440, AT2G15500, AT2G15520, AT2G15540, AT2G15590, AT2G15610, AT2G15710, AT2G15720, AT2G15730, AT2G15740, AT2G15750, AT2G15760, AT2G15800, AT2G15830, AT2G15840, AT2G15850, AT2G15870,
AT2G15910, AT2G16000, AT2G16005, AT2G16015, AT2G16018, AT2G16019, AT2G16050, AT2G16080, AT2G16110, AT2G16180, AT2G16190, AT2G16200, AT2G16210, AT2G16220, AT2G16240, AT2G16250, AT2G16270, AT2G16290, AT2G16300, AT2G16340, AT2G16380, AT2G16385, AT2G16405, AT2G16410, AT2G16420,
AT2G16460, AT2G16510, AT2G16530, AT2G16535, AT2G16560, AT2G16575, AT2G16580, AT2G16592, AT2G16620, AT2G16630, AT2G16670, AT2G16680, AT2G16690, AT2G16710, AT2G16730, AT2G16750, AT2G16760, AT2G16810, AT2G16840, AT2G16860, AT2G16870, AT2G16881, AT2G16895, AT2G16900, AT2G16905,
AT2G16930, AT2G16940, AT2G16955, AT2G16960, AT2G16980, AT2G16990, AT2G17036, AT2G17050, AT2G17055, AT2G17060, AT2G17110, AT2G17115, AT2G17150, AT2G17305, AT2G17320, AT2G17460, AT2G17540, AT2G17556, AT2G17610, AT2G17723, AT2G17740, AT2G17760, AT2G17830, AT2G17850, AT2G17860,
AT2G17880, AT2G17920, AT2G17930, AT2G17960, AT2G17970, AT2G17990, AT2G18010, AT2G18070, AT2G18090, AT2G18140, AT2G18150, AT2G18162, AT2G18180, AT2G18190, AT2G18193, AT2G18196, AT2G18220, AT2G18323, AT2G18360, AT2G18420, AT2G18465, AT2G18480, AT2G18490, AT2G18530, AT2G18540,
AT2G18570, AT2G18580, AT2G18590, AT2G18600, AT2G18630, AT2G18670, AT2G18750, AT2G18770, AT2G18780, AT2G18810, AT2G18876, AT2G18890, AT2G18910, AT2G18920, AT2G18938, AT2G18969, AT2G18980, AT2G19010, AT2G19050, AT2G19060, AT2G19090, AT2G19120, AT2G19130, AT2G19146, AT2G19150,
AT2G19160, AT2G19180, AT2G19200, AT2G19210, AT2G19220, AT2G19240, AT2G19290, AT2G19300, AT2G19310, AT2G19320, AT2G19360, AT2G19385, AT2G19400, AT2G19420, AT2G19440, AT2G19460, AT2G19530, AT2G19540, AT2G19572, AT2G19582, AT2G19650, AT2G19700, AT2G19780, AT2G19790, AT2G19796,
AT2G19802, AT2G19803, AT2G19806, AT2G19825, AT2G19850, AT2G19880, AT2G19920, AT2G19930, AT2G19940, AT2G19970, AT2G20030, AT2G20050, AT2G20060, AT2G20100, AT2G20142, AT2G20170, AT2G20210, AT2G20298, AT2G20320, AT2G20330, AT2G20350, AT2G20380, AT2G20465, AT2G20515, AT2G20590,
AT2G20597, AT2G20613, AT2G20618, AT2G20620, AT2G20625, AT2G20650, AT2G20690, AT2G20723, AT2G20724, AT2G20740, AT2G20780, AT2G20816, AT2G20835, AT2G21045, AT2G21080, AT2G21130, AT2G21185, AT2G21188, AT2G21190, AT2G21195, AT2G21210, AT2G21220, AT2G21230, AT2G21300, AT2G21310,
AT2G21340, AT2G21420, AT2G21460, AT2G21465, AT2G21480, AT2G21510, AT2G21530, AT2G21550, AT2G21570, AT2G21640, AT2G21655, AT2G21680, AT2G21690, AT2G21720, AT2G21780, AT2G21905, AT2G21920, AT2G22030, AT2G22050, AT2G22070, AT2G22080, AT2G22145, AT2G22160, AT2G22180, AT2G22200,
AT2G22210, AT2G22241, AT2G22270, AT2G22320, AT2G22345, AT2G22420, AT2G22426, AT2G22460, AT2G22482, AT2G22520, AT2G22590, AT2G22600, AT2G22620, AT2G22650, AT2G22690, AT2G22720, AT2G22730, AT2G22750, AT2G22760, AT2G22790, AT2G22795, AT2G22802, AT2G22805, AT2G22807, AT2G22930,
AT2G22941, AT2G23020, AT2G23060, AT2G23067, AT2G23070, AT2G23118, AT2G23142, AT2G23171, AT2G23300, AT2G23321, AT2G23330, AT2G23360, AT2G23440, AT2G23450, AT2G23520, AT2G23530, AT2G23540, AT2G23672, AT2G23680, AT2G23690, AT2G23700, AT2G23710, AT2G23720, AT2G23755, AT2G23780,
AT2G23790, AT2G23834, AT2G23840, AT2G23860, AT2G23870, AT2G23940, AT2G23945, AT2G23950, AT2G23960, AT2G23970, AT2G23985, AT2G24020, AT2G24030, AT2G24040, AT2G24060, AT2G24110, AT2G24140, AT2G24170, AT2G24205, AT2G24230, AT2G24240, AT2G24280, AT2G24330, AT2G24360, AT2G24390,
AT2G24420, AT2G24440, AT2G24513, AT2G24530, AT2G24545, AT2G24560, AT2G24592, AT2G24615, AT2G24617, AT2G24625, AT2G24680, AT2G24696, AT2G24700, AT2G24735, AT2G24755, AT2G24761, AT2G24800, AT2G24810, AT2G24830, AT2G24880, AT2G24950, AT2G24960, AT2G24990, AT2G25030, AT2G25070,
AT2G25100, AT2G25120, AT2G25185, AT2G25190, AT2G25220, AT2G25270, AT2G25280, AT2G25305, AT2G25310, AT2G25312, AT2G25320, AT2G25360, AT2G25380, AT2G25409, AT2G25430, AT2G25450, AT2G25460, AT2G25480, AT2G25482, AT2G25530, AT2G25565, AT2G25590, AT2G25605, AT2G25650, AT2G25670,
AT2G25690, AT2G25697, AT2G25730, AT2G25770, AT2G25780, AT2G25790, AT2G25800, AT2G25910, AT2G25920, AT2G25970, AT2G25975, AT2G26030, AT2G26050, AT2G26110, AT2G26120, AT2G26190, AT2G26230, AT2G26267, AT2G26270, AT2G26340, AT2G26380, AT2G26390, AT2G26440, AT2G26450, AT2G26470,
AT2G26490, AT2G26500, AT2G26511, AT2G26520, AT2G26600, AT2G26620, AT2G26680, AT2G26690, AT2G26692, AT2G26695, AT2G26720, AT2G26730, AT2G26780, AT2G26790, AT2G26800, AT2G26810, AT2G26860, AT2G26865, AT2G26882, AT2G26940, AT2G27060, AT2G27080, AT2G27090, AT2G27130, AT2G27140,
AT2G27160, AT2G27228, AT2G27229, AT2G27240, AT2G27270, AT2G27280, AT2G27310, AT2G27315, AT2G27320, AT2G27340, AT2G27375, AT2G27402, AT2G27420, AT2G27460, AT2G27480, AT2G27500, AT2G27505, AT2G27520, AT2G27560, AT2G27570, AT2G27590, AT2G27610, AT2G27650, AT2G27680, AT2G27710,
AT2G27730, AT2G27750, AT2G27770, AT2G27775, AT2G27790, AT2G27850, AT2G27870, AT2G27935, AT2G27940, AT2G27950, AT2G27980, AT2G28060, AT2G28080, AT2G28085, AT2G28105, AT2G28120, AT2G28130, AT2G28140, AT2G28150, AT2G28200, AT2G28280, AT2G28310, AT2G28315, AT2G28320, AT2G28330,
AT2G28360, AT2G28390, AT2G28401, AT2G28410, AT2G28440, AT2G28460, AT2G28480, AT2G28490, AT2G28507, AT2G28510, AT2G28540, AT2G28570, AT2G28580, AT2G28590, AT2G28600, AT2G28625, AT2G28660, AT2G28690, AT2G28710, AT2G28720, AT2G28750, AT2G28755, AT2G28780, AT2G28790, AT2G28810,
AT2G28870, AT2G28920, AT2G28990, AT2G29010, AT2G29040, AT2G29065, AT2G29210, AT2G29300, AT2G29320, AT2G29430, AT2G29510, AT2G29590, AT2G29660, AT2G29770, AT2G29790, AT2G29810, AT2G29860, AT2G29920, AT2G29970, AT2G29995, AT2G30000, AT2G30020, AT2G30050, AT2G30060, AT2G30090,
AT2G30115, AT2G30160, AT2G30220, AT2G30300, AT2G30310, AT2G30320, AT2G30350, AT2G30362, AT2G30380, AT2G30450, AT2G30460, AT2G30540, AT2G30620, AT2G30650, AT2G30660, AT2G30670, AT2G30690, AT2G30695, AT2G30700, AT2G30710, AT2G30740, AT2G30780, AT2G30820, AT2G30830, AT2G30890,
AT2G30933, AT2G30940, AT2G30942, AT2G30960, AT2G30984, AT2G31050, AT2G31080, AT2G31110, AT2G31130, AT2G31140, AT2G31141, AT2G31210, AT2G31215, AT2G31271, AT2G31290, AT2G31335, AT2G31345, AT2G31370, AT2G31390, AT2G31425, AT2G31460, AT2G31480, AT2G31490, AT2G31540, AT2G31560,
AT2G31590, AT2G31620, AT2G31625, AT2G31670, AT2G31710, AT2G31730, AT2G31800, AT2G31820, AT2G31850, AT2G31920, AT2G31930, AT2G31940, AT2G31981, AT2G31990, AT2G32000, AT2G32020, AT2G32050, AT2G32110, AT2G32150, AT2G32170, AT2G32190, AT2G32200, AT2G32210, AT2G32235, AT2G32240,
AT2G32275, AT2G32280, AT2G32295, AT2G32310, AT2G32320, AT2G32340, AT2G32415, AT2G32450, AT2G32487, AT2G32520, AT2G32710, AT2G32750, AT2G32785, AT2G32788, AT2G32795, AT2G32850, AT2G32870, AT2G32880, AT2G32885, AT2G32910, AT2G32970, AT2G33010, AT2G33160, AT2G33170, AT2G33180,
AT2G33200, AT2G33255, AT2G33320, AT2G33350, AT2G33360, AT2G33400, AT2G33435, AT2G33490, AT2G33509, AT2G33510, AT2G33520, AT2G33620, AT2G33707, AT2G33720, AT2G33796, AT2G34000, AT2G34020, AT2G34040, AT2G34080, AT2G34110, AT2G34120, AT2G34123, AT2G34140, AT2G34150, AT2G34186,
AT2G34190, AT2G34200, AT2G34238, AT2G34290, AT2G34310, AT2G34320, AT2G34330, AT2G34340, AT2G34350, AT2G34355, AT2G34357, AT2G34360, AT2G34380, AT2G34510, AT2G34530, AT2G34540, AT2G34585, AT2G34590, AT2G34620, AT2G34655, AT2G34670, AT2G34730, AT2G34740, AT2G34800, AT2G34810,
AT2G34890, AT2G34950, AT2G35070, AT2G35090, AT2G35130, AT2G35155, AT2G35170, AT2G35200, AT2G35220, AT2G35250, AT2G35260, AT2G35280, AT2G35290, AT2G35360, AT2G35570, AT2G35580, AT2G35590, AT2G35612, AT2G35613, AT2G35680, AT2G35730, AT2G35738, AT2G35820, AT2G35850, AT2G35859,
AT2G35880, AT2G35900, AT2G35920, AT2G35945, AT2G36026, AT2G36090, AT2G36110, AT2G36140, AT2G36180, AT2G36200, AT2G36220, AT2G36280, AT2G36290, AT2G36320, AT2G36340, AT2G36350, AT2G36355, AT2G36402, AT2G36410, AT2G36440, AT2G36470, AT2G36485, AT2G36500, AT2G36520, AT2G36550,
AT2G36570, AT2G36630, AT2G36650, AT2G36670, AT2G36690, AT2G36710, AT2G36724, AT2G36730, AT2G36835, AT2G36881, AT2G36916, AT2G36950, AT2G36970, AT2G37035, AT2G37050, AT2G37070, AT2G37100, AT2G37110, AT2G37130, AT2G37160, AT2G37200, AT2G37220, AT2G37290, AT2G37362, AT2G37370,
AT2G37420, AT2G37435, AT2G37440, AT2G37470, AT2G37478, AT2G37480, AT2G37520, AT2G37540, AT2G37555, AT2G37580, AT2G37600, AT2G37870, AT2G37900, AT2G37910, AT2G37930, AT2G37950, AT2G37975, AT2G38010, AT2G38070, AT2G38090, AT2G38150, AT2G38160, AT2G38180, AT2G38240, AT2G38250,
AT2G38255, AT2G38260, AT2G38350, AT2G38370, AT2G38410, AT2G38500, AT2G38510, AT2G38550, AT2G38590, AT2G38600, AT2G38610, AT2G38630, AT2G38680, AT2G38710, AT2G38800, AT2G38900, AT2G38920, AT2G38950, AT2G38970, AT2G38995, AT2G39000, AT2G39130, AT2G39170, AT2G39210, AT2G39240,
AT2G39260, AT2G39300, AT2G39320, AT2G39390, AT2G39420, AT2G39500, AT2G39560, AT2G39590, AT2G39630, AT2G39650, AT2G39690, AT2G39710, AT2G39782, AT2G39795, AT2G39805, AT2G39851, AT2G39860, AT2G39870, AT2G39950, AT2G39960, AT2G39980, AT2G40004, AT2G40008, AT2G40020, AT2G40050,
AT2G40070, AT2G40081, AT2G40110, AT2G40116, AT2G40120, AT2G40130, AT2G40200, AT2G40230, AT2G40233, AT2G40240, AT2G40250, AT2G40270, AT2G40290, AT2G40310, AT2G40350, AT2G40360, AT2G40390, AT2G40400, AT2G40420, AT2G40430, AT2G40435, AT2G40440, AT2G40480, AT2G40500, AT2G40520,
AT2G40530, AT2G40560, AT2G40620, AT2G40640, AT2G40710, AT2G40720, AT2G40760, AT2G40770, AT2G40820, AT2G40910, AT2G40925, AT2G40955, AT2G40980, AT2G40990, AT2G40995, AT2G41050, AT2G41130, AT2G41170, AT2G41225, AT2G41231, AT2G41233, AT2G41250, AT2G41330, AT2G41380, AT2G41440,
AT2G41445, AT2G41450, AT2G41480, AT2G41550, AT2G41570, AT2G41590, AT2G41600, AT2G41620, AT2G41705, AT2G41710, AT2G41745, AT2G41790, AT2G41800, AT2G41810, AT2G41820, AT2G41830, AT2G41835, AT2G41890, AT2G41905, AT2G41910, AT2G41930, AT2G41960, AT2G41980, AT2G42030, AT2G42040,
AT2G42100, AT2G42110, AT2G42140, AT2G42170, AT2G42190, AT2G42300, AT2G42310, AT2G42320, AT2G42330, AT2G42360, AT2G42460, AT2G42470, AT2G42480, AT2G42550, AT2G42560, AT2G42700, AT2G42760, AT2G42835, AT2G42860, AT2G42930, AT2G42970, AT2G42990, AT2G43090, AT2G43110, AT2G43120,
AT2G43140, AT2G43141, AT2G43150, AT2G43160, AT2G43230, AT2G43235, AT2G43300, AT2G43320, AT2G43340, AT2G43445, AT2G43465, AT2G43480, AT2G43500, AT2G43550, AT2G43660, AT2G43700, AT2G43760, AT2G43795, AT2G43800, AT2G43871, AT2G43880, AT2G43945, AT2G44000, AT2G44070, AT2G44120,
AT2G44130, AT2G44200, AT2G44210, AT2G44240, AT2G44250, AT2G44255, AT2G44280, AT2G44304, AT2G44360, AT2G44383, AT2G44430, AT2G44510, AT2G44530, AT2G44600, AT2G44660, AT2G44670, AT2G44760, AT2G44798, AT2G44800, AT2G44820, AT2G44830, AT2G44850, AT2G44920, AT2G44930, AT2G44940,
AT2G44970, AT2G45126, AT2G45220, AT2G45300, AT2G45340, AT2G45360, AT2G45403, AT2G45460, AT2G45540, AT2G45590, AT2G45630, AT2G45670, AT2G45720, AT2G45810, AT2G45820, AT2G45910, AT2G45940, AT2G46100, AT2G46150, AT2G46200, AT2G46250, AT2G46308, AT2G46375, AT2G46380, AT2G46420,
AT2G46455, AT2G46494, AT2G46535, AT2G46550, AT2G46580, AT2G46600, AT2G46630, AT2G46640, AT2G46662, AT2G46670, AT2G46690, AT2G46780, AT2G46787, AT2G46890, AT2G46900, AT2G46930, AT2G46940, AT2G47010, AT2G47020, AT2G47120, AT2G47150, AT2G47250, AT2G47280, AT2G47390, AT2G47440,
AT2G47500, AT2G47560, AT2G47570, AT2G47670, AT2G47740, AT2G47780, AT2G47820, AT2G47890, AT2G47960, AT2G47970, AT2G48020, AT2G48030, AT2G48075, AT2G48080, AT2G48090, AT2G48160, AT3G01175, AT3G01230, AT3G01300, AT3G01310, AT3G01325, AT3G01326, AT3G01350, AT3G01380, AT3G01430,
AT3G01472, AT3G01490, AT3G01660, AT3G01690, AT3G01710, AT3G01740, AT3G01750, AT3G01790, AT3G01810, AT3G01850, AT3G01860, AT3G01930, AT3G01961, AT3G01980, AT3G02010, AT3G02060, AT3G02070, AT3G02080, AT3G02120, AT3G02160, AT3G02220, AT3G02242, AT3G02250, AT3G02290, AT3G02300
